Organism: Caenorhabditis elegans
Source: WormBase phenotype annotations

Genes whose perturbation gives this phenotype (2):
- bli-5 (Kunitz-type protein bli-5): (allele) WB:WBVar00143269
- let-7 (ncRNA): (allele) WBPaper00000241

Further genes annotated to more specific terms (3):
- uba-1 (E1 ubiquitin-activating enzyme)
- egl-5 (Homeobox protein egl-5)
- kal-1 (WAP-type 'four-disulfide core)

Phenotype: male bursa development variant
Any variation in the process whose specific outcome is the progression of the male bursa over time, from its formation to the mature structure, compared to control. The male bursa consists of the lateral fan and rays (WormAtlas).
Identifier: WBPhenotype:0001365
Parent terms: is a male tail development variant
Child terms with annotated genes: male fan development variant (3)
